carotenoid metabolic process
Drosophila melanogaster, Gene Ontology annotations

The chemical reactions and pathways involving carotenoids, tetraterpenoid compounds in which two units of 4 isoprenoid residues joined head-to-tail are themselves joined tail-to-tail.

Identifier: GO:0016116
Synonyms: carotenoid metabolism
Parent terms: is a terpenoid metabolic process
Aspect: biological process
Evidence codes: IMP mutant phenotype

Genes annotated directly (1):
- santa-maria (scavenger receptor acting in neural tissue and majority of rhodopsin is absent): involved in, IMP PMID:17452532
